Organism: Homo sapiens
Source: DisGeNET, all sources
Class: Disease or Syndrome

Score below 0.1, mostly text-mined (17):
- HLA-G (major histocompatibility complex, class I, G)
- IL17A (interleukin 17A)
- ACE (angiotensin I converting enzyme)
- GLB1 (galactosidase beta 1)
- IL1B (interleukin 1 beta)
- CXCL10 (C-X-C motif chemokine ligand 10)
- NOS2 (nitric oxide synthase 2)
- PTGS2 (prostaglandin-endoperoxide synthase 2)
- CCL2 (C-C motif chemokine ligand 2)
- TH (tyrosine hydroxylase)
- TLR4 (toll like receptor 4)
- UVRAG (UV radiation resistance associated)
- IL18R1 (interleukin 18 receptor 1)
- EBI3 (Epstein-Barr virus induced 3)
- PTPN22 (protein tyrosine phosphatase non-receptor type 22)
- ISYNA1 (inositol-3-phosphate synthase 1)
- IFNE (interferon epsilon)

Disease: Segmental vitiligo
UMLS: C1274648
